microRNA set: negative regulation of cell cycle G2/M phase transition
Species: Homo sapiens
Database: miEAA, miRPathDB GO Biological process mature

microRNAs (5):
- hsa-miR-100-5p
- hsa-miR-16-5p
- hsa-miR-324-5p
- hsa-miR-331-3p
- hsa-miR-92a-3p
